Ependymocyte, Brain
Mus musculus, CellMarker 2.0

Cell Ontology: CL:0000065
Papers: Single nuclei RNA sequencing of the rat AP and NTS following GDF15 treatment. Molecular metabolism 2021 (PMID 34942400)
Tissue: Brain
Condition: normal

Marker genes (2):
- Cfap52 (cilia and flagella associated protein 52): experiment (PMID 34942400)
- Vim (vimentin): experiment (PMID 34942400)
